# DIMINAZENE

Organism: Homo sapiens
Source: DSigDB
Evidence: text mining of abstracts

Genes named with it (1):
- ACE2 (angiotensin converting enzyme 2): PMID 24446061, 23959549, 24854854, 21685445, 23702784, 23370913
